# positive regulation of transcription elongation by RNA polymerase II (GO:0032968)

Organism: Mus musculus
Source: miEAA, GO Annotations indirect mature

microRNAs (122):
mmu-miR-804 mmu-miR-22-3p mmu-miR-449a-5p mmu-miR-466i-5p mmu-miR-223-3p mmu-miR-669j mmu-miR-182-5p mmu-miR-10b-5p mmu-miR-449c-5p mmu-miR-10a-5p mmu-miR-3470a mmu-miR-31-5p mmu-miR-344d-3p mmu-miR-30d-5p mmu-miR-669e-5p mmu-miR-1a-3p mmu-miR-690 mmu-miR-384-5p mmu-miR-295-3p mmu-miR-1896 mmu-miR-876-5p mmu-miR-742-3p mmu-miR-146a-5p mmu-miR-669h-3p mmu-miR-1199-5p
mmu-miR-362-3p mmu-miR-200a-3p mmu-miR-706 mmu-miR-297c-5p mmu-miR-1981-5p mmu-miR-297b-5p mmu-miR-30c-5p mmu-miR-17-5p mmu-miR-329-3p mmu-miR-466p-5p mmu-miR-669c-3p mmu-miR-669i mmu-miR-466f-3p mmu-miR-5101 mmu-miR-129-1-3p mmu-miR-190a-5p mmu-miR-466l-5p mmu-miR-449b mmu-miR-125a-5p mmu-miR-466k mmu-miR-26a-5p mmu-miR-298-5p mmu-miR-3089-5p mmu-miR-34c-5p mmu-miR-466q
mmu-miR-674-5p mmu-miR-302d-3p mmu-miR-431-5p mmu-miR-129-2-3p mmu-miR-675-3p mmu-miR-30a-5p mmu-miR-203-5p mmu-miR-1195 mmu-miR-466a-5p mmu-miR-181a-5p mmu-miR-3473c mmu-miR-291a-3p mmu-miR-1198-5p mmu-miR-129-5p mmu-miR-3085-3p mmu-miR-30b-5p mmu-miR-3065-5p mmu-miR-34a-5p mmu-miR-105 mmu-miR-466e-5p mmu-miR-5127 mmu-miR-290b-5p mmu-miR-883a-5p mmu-miR-136-5p mmu-miR-96-5p
mmu-miR-9-5p mmu-miR-466n-5p mmu-miR-150-5p mmu-miR-466i-3p mmu-miR-680 mmu-miR-24-3p mmu-miR-363-5p mmu-miR-511-3p mmu-miR-669k-3p mmu-miR-448-3p mmu-miR-758-3p mmu-miR-344e-3p mmu-miR-592-5p mmu-miR-5134-5p mmu-miR-467f mmu-miR-3110-5p mmu-miR-669n mmu-miR-302a-3p mmu-miR-1971 mmu-miR-425-5p mmu-miR-324-3p mmu-miR-30e-5p mmu-miR-185-5p mmu-miR-434-3p mmu-miR-124-3p
mmu-miR-339-5p mmu-miR-7b-5p mmu-miR-294-3p mmu-miR-5125 mmu-miR-3069-5p mmu-miR-297a-5p mmu-miR-466d-5p mmu-miR-34b-5p mmu-miR-340-5p mmu-miR-669b-5p mmu-miR-3064-5p mmu-miR-709 mmu-miR-495-3p mmu-miR-16-5p mmu-miR-1192 mmu-miR-149-5p mmu-miR-410-3p mmu-miR-15a-5p mmu-miR-302b-3p mmu-miR-181b-5p mmu-miR-3473d mmu-miR-1187
